# climbing fiber

Organism: Rattus norvegicus
Source: Gene Ontology annotations
Aspect: cellular component
Evidence codes: IEA electronic annotation; ISO sequence orthology; ISS sequence or structural similarity

The axon of inferior olive neuron that projects to the cerebellar cortex, largely via the inferior cerebellar peduncle. They range in diameter from 1-3 um and are myelinated until they enter the granule cell layer. They give off collaterals to the deep cerebellar nuclei. They synapse extensively with the dendrites of Purkinje cells in the molecular layer, where each fiber branches repeatedly to climb along the Purkinje cell dendritic tree. Each Purkinje cell is innervated by only a single climbing fiber.

Genes annotated directly (2):
- C1ql1 (complement C1q like 1): located in, IEA; ISO
- Dab2ip (DAB2 interacting protein): located in, ISS; ISO

Identifier: GO:0044301
Synonyms: climbing fibre
Parent terms: is a axon
